Organism: Homo sapiens
Source: DSigDB
Evidence: Therapeutic Target Database

Inhibitor (5):
SSTR1, SSTR2, SSTR3, SSTR4, SSTR5

Compound: CHEMBL436962
